Transcription factor: GCM2 (GCM transcription factor 2)
Species: Homo sapiens
Database: ChEA3 tissue library, hematopoietic
Content: genes co-expressed with the factor in samples of this tissue

Co-expressed genes (300):
MTND3P16, AC007326.12, CYCSP40, OR2G2, TAS2R14, MT3, CTD-2267D19.4, RP5-1132H15.2, FMO11P, AC018880.1, CRIPTOP5, ILF2P2, RPL35AP12, SLC25A51P3, RPL5P16, RP11-216M21.4, MSANTD3, ZNF33CP, SIRPAP1, TRPV5, KRT2, CTD-2267D19.7, HSPE1P14, RP11-420H19.1, ACTG1P13,
RP11-81M19.1, RNF145, ADCY10P1, RP4-539M6.18, CTD-2110K23.1, PEBP1P1, RP11-244H18.4, LRRC3B, GPR135, TAF6L, RP11-213G2.3, RP11-1079K10.1, RP11-1217F2.17, ZNF665, CTA-714B7.4, MARCHF8, DNHD1, SLC5A2, DUSP5P2, CHKA, RPL9P16, DUSP21, MINK1, AC025750.7, EXOSC10,
IGHVIII-20-2, HMGN2P47, ARMC5, LGI2, RP11-435O11.5, TPT1P2, TRIM64DP, RPL5P18, MRPL18, RCC2P6, KRTAP7-1, SUGT1P3, AC012501.3, UBE2Q2P1, TECTB, RP11-632K20.8, POLR3GP2, DDX55, SPG7, RP11-33E15.1, AKAP4, MTND5P7, AQP2, PNMT, TIGD6,
AC105342.1, PKHD1L1, DRG2, H4C13, RP11-410L14.1, SERPINB11, PROS1, RPL23AP75, SMPD4P1, OR8D2, VDAC1P8, MESP2, SHROOM3, MORF4, RP11-448K10.1, RPL21P41, RP11-753C18.8, RP13-77O11.12, ACTRT2, MTND4LP20, VN1R28P, AC093084.1, IGLJ5, KRTAP10-13P, RP11-402P6.9,
LARP7P4, RP11-366M4.18, MLANA, RPS28P1, KLK8, OR5BN2P, RP11-707M1.9, RP11-235E17.2, HNRNPH3, RP11-402P6.15, HOXD11, AP001425.14, RP11-710E1.1, SKINT1L, IGF2BP2, NDUFB9P1, MVB12B, PKLR, MTND1P36, POU5F1P7, SPIRE2, RBMXP2, UBR5, SLC17A1, CDADC1,
QDPR, LINC02914, CTD-2553L13.7, OPA1, RP11-271C24.3, GATA5, RP11-290P14.2, PLLP, H4C6, NSRP1, NEMF, HSPD1P6, RP11-76H14.5, RARB, H4C1, AP3B2, SACK1A, RASGRF1, GDF5, H2BC9, H1-5, H4C4, EPHX4, UTP18, WASHC2C,
RP11-41L14.1, H3C12, NSG1, RBM22P13, PER3, TRAV36DV7, TMPRSS15, CCDC140, HGS, H3C3, ANO1, FRRS1, ITPRID1, RP11-511B7.1, ELOA3DP, ATP5MGP7, ARL6, RP11-123J14.1, DLGAP2, RP11-338O1.3, CEACAM16, RPL5P15, ZNF736P2Y, RP11-268G12.2, ACOXL,
H2BC27P, ACIN1, RP11-718B12.1, DAZAP2P1, H1-6, OR52K2, HMGB1P12, RP11-408E5.4, PDLIM1P1, RP13-643D4.1, H4C11, CIBAR2, AL008723.1, TSPY13P, CPOX, RP11-340C20.3, P2RY6, TAC1, HBG2, ZNF705A, OR2Y1, WDR74, H2BC10, CFAP77, RCC2P1,
SRIP2, EIF2S2P2, ZNF683, MAB21L3, ZNF355P, SPTB, AOX1, NIM1K, H1-3, GS1-115M3.4, IGLVI-70, RPL21P50, MICU1, ATP6V0E1P4, CETN1, CTD-2616J11.15, PEAK1, SUPT5H, DUXAP5, ASCC3, XAB2, AAMDC, NMT1, TRAJ44, RP11-402P6.13,
SSPOP, RP11-611L7.2, DCUN1D5, SPATA31D1, PSMC1P9, RBCK1, TPD52L2, RP11-539E17.3, HEXIM2, ATM, POM121L4P, GGNBP2, TRAV21, RP11-101E5.7, PDSS1, TRPM7, MTCO3P31, RNPS1, RFPL1, NRSN1, SPATA16, DLAT, SFMBT1, CERKL, WNK3,
KREMEN1, RBMXP4, H2AC4, CENPT, CELA1, WIF1, MYO1D, RP11-15P13.1, NCKAP1, ADAD1P2, H4C14, SIGLEC20P, RP11-288G3.4, CTD-2245F17.3, CRYBA4, PARP2, GPR39, MTMR11, APLP1, SLC26A2, FBXO9, H2AC12, H2BC3, RPL9P31, CFAP206,
CCDC92B, RPL34P33, RP11-388K12.3, MAVS, LENG9, COX5BP8, NFASC, ANK1, H2BC6, TECPR1, RP11-322L17.1, RDH16, LXN, CTBP2, CCNG1P1, H4C2, DAP3P1, MINDY4, IL20RB, RP5-1021I20.4, POTEB, H3C7, SMARCE1P2, C1orf35, RP11-295D4.7
